angiogenesis involved in wound healing
Homo sapiens, Harmonizome dataset GO Biological Process Annotations 2025

Blood vessel formation when new vessels emerge from the proliferation of pre-existing blood vessels and contribute to the series of events that restore integrity to a damaged tissue, following an injury. (Gene Ontology, GO_0060055)

Link: http://amigo.geneontology.org/amigo/term/GO:0060055
Set type: biological process
Association: gene-biological process associations from curated gene annotations
Measurement: association by literature curation

Genes (11):
CD34 GATA2 NDNF PRCP KDR SRF VEGFA HPSE MCAM ADIPOR2 ITGB3
